Organism: Homo sapiens
Source: Harmonizome dataset Pathway Commons Protein-Protein Interactions
Set type: interacting protein
Association: protein-protein associations from low-throughput or high-throughput protein-protein interaction data
Measurement: association by data aggregation

Genes (2):
FOS, PRKN

Gene list: AMY2B
amylase, alpha 2B (pancreatic). Amylases are secreted proteins that hydrolyze 1,4-alpha-glucoside bonds in oligosaccharides and polysaccharides, and thus catalyze the first step in digestion of dietary starch and glycogen. The human genome has a cluster of several amylase genes that are expressed at high levels in either salivary gland or pancreas. This gene encodes an amylase isoenzyme produced by the pancreas. [provided by RefSeq, Jun 2013] (NCBI Entrez Gene Database, 280)
Link: http://www.ncbi.nlm.nih.gov/gene/280
